Organism: Arabidopsis thaliana
Source: Gene Ontology annotations
Aspect: biological process
Evidence codes: IMP mutant phenotype

Genes annotated directly (1):
- ZAT11 (C2H2 and C2HC zinc fingers superfamily protein): acts upstream of or within, IMP PMID:25163803

GO term: cellular response to nickel ion
Any process that results in a change in state or activity of a cell (in terms of movement, secretion, enzyme production, gene expression, etc.) as a result of a nickel ion stimulus.
Identifier: GO:0071289
Synonyms: cellular response to nickel
Parent terms: is a response to nickel cation; is a cellular response to metal ion
